PFOCR Pathways 2023
Organism: Homo sapiens
Source: Enrichr
Each entry lists genes read from a pathway figure of a published paper.

## PMC3564490 F3
Genes: CYP17A1, POR, SRD5A2, HSD3B1, HSD3B2, HSD17B3

## PMC6332843 F2
Genes: BCR, ZAP70, SYK, PLCG2, CD36

## PMC3565105 F1
Genes: PELP1, SRC, MTA1, GSK3B, AKT1, POLL

## PMC3565214 F1
Genes: PTEN, TSC2, TSC1, MTOR, FGFR3

## PMC3565216 F1
Genes: CDS1, INS2, PC, PSD2, PCX, GPT2, INS

## PMC3565315 F1
Genes: SMO, SUFU, PTCH1, KIF7, GLI1

## PMC3565315 F2
Genes: DHH, SHH, SMO, SUFU, IHH, PTCH1, KIF7, GLI1

## PMC3566151 F1
Genes: TGFB1, SMAD3, SMAD2, CD4, SMAD4

## PMC3567494 F1
Genes: FYCO1, PC, PIKFYVE, PCX, PAH, FIG4

## PMC3567816 F1
Genes: AIM2, NLRP3, HMGB1, NLRC4, NLRP1

## PMC4382460 F2
Genes: CD86, STAT3, CD80, TYK2, JAK1

## PMC3568227 F2
Genes: MSLN, BAD, STAT3, CDK2, BAX

## PMC3569837 F2
Genes: PFKFB4, G6PD, TIGAR, KEAP1, G6PDX, F2, PGD

## PMC3570980 F2
Genes: CPO, ALAD, POR, UROD, UROS

## PMC3571350 F10
Genes: CASP8, STAT1, STAT2, CASP3, IRF9, FADD, TYK2, JAK1

## PMC3571454 F10
Genes: BST2, MYD88, TRAF2, TAB2, TAB1

## PMC3572738 F4
Genes: ALAS2, CUL1, CDC14A, FBXL5, SKP1

## PMC6879798 F1
Genes: MAVS, TBK1, TRIM25, TRAF3, TANK

## PMC3573271 F1
Genes: IL22, IL21, STAT1, IL22B, AHR, FOXP3

## PMC3573419 F1
Genes: BCL2, PTEN, ING1, MTOR, MDM2

## PMC3573758 F2
Genes: LYN, SYK, SPHK1, GAB2, BTK, FYN

## PMC3573943 F1
Genes: GAMT, GLS2, G6PD, TIGAR, SCO2, G6PDX, PDK2

## PMC3574586 F2
Genes: MLH1, MGMT, MMUT, IGFBP7, BRAF, KRAS

## PMC3575444 F1
Genes: PTEN, PRC1, BMI1, EZH1, EZH2

## PMC3575449 F1
Genes: COP1, CSN3, CSN2, MDM2, SKP2

## PMC3575845 F7
Genes: IRF5, MYC, TP53INP1, HMGB1, TRP53INP1, CARF, MXD4

## PMC3576027 F2
Genes: ARC, BDNF, UBE3A, TSC2, TSC1, MTOR

## PMC3576027 F3
Genes: MECP2, ARC, BDNF, SRF, UBE3A, CARF, NPAS4

## PMC3576882 F4
Genes: CD86, CD80, BCL10, CD28, PDK1, MTOR, MALT1

## PMC3577986 F6
Genes: APP, YWHAG, RGS1, CCNY, LPP, AGT, KNG2, KNG1

## PMC5915042 F1
Genes: NR4A3, EBP, NR1H2, TFEB, NR4A1

## PMC3578301 F3
Genes: LCK, CD4, STAT6, GATA3, C2

## PMC153613 F4
Genes: MAPK9, DUSP3, CCND2, BCL6, RPS6KA3, CDK4, NFATC3

## PMC3579281 F1
Genes: EGF, CXCR2, CXCR1, STAT3, IL6R, EGFR, JAK2

## PMC3579607 F1
Genes: SRC, ERBB4, ERBB2, ERBB3, NRG1, GATA4, PDK1, MTOR

## PMC3579607 F2
Genes: SRC, ERBB4, ERBB2, ERBB3, NRG1, GATA4, PDK1, MTOR

## PMC3580164 F3
Genes: YY1, PPARA, NRF1, ULK1, SIRT1, SIRT3

## PMC3580185 F7
Genes: IK, RELA, TRADD, REL, TNF, TRAF2, TAB2

## PMC3418560 F5
Genes: ASXL1, RUNX1, TET2, ETV6, EZH2, JAK2

## PMC5436564 F6
Genes: PRL, BCL2, TLR4, FOXO1, SGK1

